Organism: Mus musculus
Source: miEAA, GO Annotations indirect mature

microRNAs (101):
mmu-miR-465b-5p, mmu-miR-301b-3p, mmu-miR-210-3p, mmu-let-7i-5p, mmu-miR-434-3p, mmu-miR-450b-5p, mmu-miR-2861, mmu-miR-466d-5p, mmu-miR-343, mmu-miR-882, mmu-miR-202-5p, mmu-miR-199a-3p, mmu-miR-758-3p, mmu-let-7b-5p, mmu-miR-128-3p, mmu-miR-338-3p, mmu-miR-155-5p, mmu-miR-34c-5p, mmu-miR-466p-5p, mmu-miR-223-3p, mmu-miR-455-3p, mmu-miR-133a-3p, mmu-miR-592-5p, mmu-miR-204-5p, mmu-miR-3473a,
mmu-miR-452-5p, mmu-miR-324-3p, mmu-miR-1943-5p, mmu-miR-425-5p, mmu-miR-211-5p, mmu-miR-181a-5p, mmu-miR-126a-3p, mmu-miR-466e-5p, mmu-miR-687, mmu-miR-465a-5p, mmu-let-7f-5p, mmu-miR-143-5p, mmu-miR-539-3p, mmu-miR-7b-5p, mmu-miR-19b-3p, mmu-let-7c-5p, mmu-miR-344b-3p, mmu-miR-680, mmu-miR-185-5p, mmu-miR-18a-5p, mmu-let-7a-5p, mmu-miR-129-5p, mmu-miR-5101, mmu-miR-10a-5p, mmu-miR-126a-5p,
mmu-miR-124-3p, mmu-miR-16-5p, mmu-miR-467g, mmu-miR-1a-3p, mmu-miR-181d-5p, mmu-miR-1961, mmu-miR-466i-5p, mmu-miR-669n, mmu-miR-20a-5p, mmu-miR-30c-5p, mmu-miR-3082-3p, mmu-miR-466k, mmu-let-7d-5p, mmu-miR-511-3p, mmu-miR-30e-5p, mmu-miR-1198-5p, mmu-miR-465c-5p, mmu-miR-17-5p, mmu-miR-200a-3p, mmu-miR-669b-5p, mmu-let-7e-5p, mmu-miR-690, mmu-miR-466l-5p, mmu-miR-219a-5p, mmu-miR-3963,
mmu-miR-466a-5p, mmu-miR-145a-5p, mmu-let-7g-5p, mmu-miR-3473c, mmu-miR-106b-5p, mmu-miR-1187, mmu-miR-202-3p, mmu-miR-466n-5p, mmu-miR-98-5p, mmu-miR-15a-5p, mmu-miR-124-5p, mmu-miR-712-5p, mmu-miR-26a-5p, mmu-miR-27b-3p, mmu-miR-34b-5p, mmu-miR-9-5p, mmu-miR-7a-5p, mmu-miR-27a-3p, mmu-miR-203-5p, mmu-miR-669f-3p, mmu-miR-340-5p, mmu-miR-1264-3p, mmu-miR-3101-5p, mmu-miR-23a-3p, mmu-miR-10b-5p,
mmu-miR-381-3p

microRNA set: regulation of cell differentiation (GO:0045595)
